# GOBP_POSITIVE_REGULATION_OF_MACROPHAGE_DIFFERENTIATION

Organism: Mus musculus
Source: MSigDB 2026.2.Mm, GO biological process

positive regulation of macrophage differentiation

Members (15):
Fadd, Id2, Casp8, Ripk1, Il34, Ror2, Hsf1, Tgfb1, Csf1, Lif, Calca, Trib1, Rb1, Hcls1, Prkca

Exact source: GO:0045651
